# spinal cord

Organism: Mus musculus
Source: Enrichr library Mouse Gene Atlas
Set type: genes expressed above or below average in a tissue or tissue sample
Resource: http://biogps.org/downloads/

Genes (353):
Crtac1, Mobp, Hoxb5, Vamp1, Sema6a, Sirt2, Lgi3, Slc39a12, LOC100502895, Apc2, Tmem151a, LOC100504345, Ache, Fam168a, Efnb3, Dzip1, Mbp, Smim45, Mtx3, Gnas, Phyhipl, Faim2, Nfatc2, Panx2, Usp31,
Map1a, Camta1, Larp6, Tmod2, Plpp2, Brsk1, Rundc3a, Atp1b2, Cend1, Paqr8, Mal, Mapk9, Cntn2, Slc6a5, Uts2, Epha10, Mpz, Plbd2, Nrbp2, Chodl, Cabp7, Kif1a, Epb41l3, Ncam1, E130114P18Rik,
Edil3, Sez6l2, Fa2h, Garem2, Zfp14, Gpr37l1, Npas3, Klk6, Plekhb1, Hspa4l, Sec14l5, Olig2, Mapk8ip1, Kcnab3, Gpr137, Golga7, Aldoc, Slc18a3, Katnal1, Daam2, Tubb4a, Map7, Eml2, Kcnj10, Kif5b,
Gja1, Tril, Cdc37l1, Fgf1, Septin7, Psd2, Pllp, Fgf11, Slc5a7, Ezh1, Appbp2, Limk1, Cacng2, Apod, Slc24a2, Rnf157, Syt11, Rhbdl3, Mapk8ip3, D18Ertd289e, Kctd9, AW556556, Syn3, Cerox1, Zfp983,
Hepacam, Bcas3, Sox2ot, Fam43b, Syt2, Rph3a, BC023202, Fgfr3, Slc6a11, 4930506C21Rik, Fbxo2, Glra1, Kif1b, Cit, Mrap2, Rnd2, Scrt1, Tlcd3b, Ephb1, Nkrf, Sox10, Qdpr, Tmcc3, BB086117, Cntn1,
Flywch1, Caskin1, Fntb, Aplp1, Mllt11, Dynll2, B230311B06Rik, Nrip2, Grin3a, Slc25a27, Plxnb3, Bend6, Ankrd34b, Nckipsd, Dip2a, Tecr, Scn8a, Hdac11, Rimkla, Miat, Nkx2-9, 4831407H17Rik, Atpaf1, Arhgef10, Ywhag,
Dync1li2, Ano4, Cdh20, Lamp5, Nat8l, Ctif, Phlpp1, Vash1, 6330531I01Rik, Gpr62, Prr18, Camk2n2, Otud7b, Epb41l1, Septin4, Rap1gds1, Myrf, Krt222, Map4, Plcl1, Nxph4, Rit2, Lgi2, Psmc5, Ttbk2,
Hoxb3, Prrt3, Scd2, BC059841, Npb, Bcan, Fgf9, Kctd3, Opalin, Rnf208, Ermn, Wasf3, Tmem278, Hapln2, Disp2, Sacs, Aqp4, Fndc4, Scn1a, Cmtm5, Olig1, Adam23, Plpp4, Tnk2, 6330409D20Rik,
Paqr4, Arhgef4, Pcdh9, Atp1a3, Klhl4, Nova1, Tspan2, Nefl, Ttyh1, Cplx1, Mapt, Gm13446, Cldn11, Iglon5, Kcng4, Klc2, Wdr37, Ifitm10, Adamts4, Nap1l2, A230001M10Rik, Usp54, Nipa1, Fam181b, 5730405A17Rik,
Dnaaf9, Copg2os2, Cadm4, Adora1, Fez1, Tmprss5, Ranbp6, Hcn2, Hoxc8, Fbxo9, Carmil2, Cops9, AI854703, Hapln4, Ncs1, Haghl, Rtn4, Desi1, Habp4, Syt3, Snupn, Nefm, Arhgap23, Prkaca, Slc1a2,
Pacs2, Acsl6, Arsg, Kcne5, Mast4, Qki, Kcnc3, Mog, S100b, Anln, Agpat3, Ccp110, Cntfr, Scrg1, Pnkd, 4833410I11Rik, Gjc2, Mcf2, Slc7a10, Diras1, Clvs1, Septin8, Cnp, Apln, Ina,
Map6d1, Endod1, Vwa5b2, Efcab14, Aatk, Wscd1, Bcas1, Ugt8a, Abcg4, Slc8a1, Dffa, Mast1, Camk2g, Stx1b, Mapk8ip2, Slc44a1, Serpinb1b, Enho, Ninj2, Ado, Htr2c, AI836003, Fbxo44, Atp1a2, Josd2,
Shd, Gh, Dbndd2, Slc8a3, Mag, 1700047M11Rik, Glrb, Slc6a9, Abca2, Pex5l, Slc17a6, Phldb1, Kndc1, Rell2, Has3, Cdk7, Mypop, Iqsec1, Sema6d, Nacc2, Gm13629, Kcna1, Stau2, Iqsec3, Slc45a4,
Kcna2, Gna12, Gpr45, Nfasc, Adap1, Gjc3, Gnao1, Slain1, Tnfaip2, Dnajc27, Tubb2a-ps2, Tsc22d4, Tmem125, Nkx6-2, Gpr37, Dixdc1, Aktip, Nkain1, Dexi, Ptprd, Acsl3, Ankub1, Pea15a, Plp1, Nusap1,
Nefh, Gm4793, Gfap
